thyroid dyshormonogenesis 2A
Rattus norvegicus, Alliance of Genome Resources disease annotations

A familial thyroid dyshormonogenesis that has material basis in homozygous or compound heterozygous mutation in TPO on chromosome 2p25.3.

Identifier: DOID:0112186
Synonyms: congenital hypothyroidism due to dyshormonogenesis 2A; deficiency of iodide peroxidase; genetic defect in thyroid hormonogenesis 2A; iodide peroxidase deficiency; TDH2A; thyroid peroxidase deficiency
Parent terms: is a autosomal recessive disease; is a familial thyroid dyshormonogenesis
Evidence codes: IEA electronic annotation

Associated genes (1):
- Tpo (thyroid peroxidase): implicated via orthology, IEA based on TPO (Hsa)
